PMC7553275-ppat.1008851.s008.xlsx-UP Expec Genes overlap-Unique To Colon
Homo sapiens, Enrichr library Rummagene signatures

Study: PMC7553275
Set type: gene sets mined from supplementary tables of open-access papers
Resource: https://rummagene.com/

Labelled up (62):
- CEACAM6 (CEA cell adhesion molecule 6)
- CEACAM5 (CEA cell adhesion molecule 5)
- GNAS (GNAS complex locus)
- PSG8 (pregnancy specific beta-1-glycoprotein 8)
- TGFBI (transforming growth factor beta induced)
- PDAP1 (PDGFA associated protein 1)
- TMEM248 (transmembrane protein 248)
- HNRNPK (heterogeneous nuclear ribonucleoprotein K)
- LYN (LYN proto-oncogene, Src family tyrosine kinase)
- PRSS3 (serine protease 3)
- IDH3G (isocitrate dehydrogenase (NAD(+)) 3 non-catalytic subunit gamma)
- SMIM3 (small integral membrane protein 3)
- VDAC1 (voltage dependent anion channel 1)
- KHDC4 (KH domain containing 4, pre-mRNA splicing factor)
- PRR13 (proline rich 13)
- PLOD2 (procollagen-lysine,2-oxoglutarate 5-dioxygenase 2)
- DLL4 (delta like canonical Notch ligand 4)
- WDR83OS (WD repeat domain 83 opposite strand)
- FTL (ferritin light chain)
- PSG7 (pregnancy specific beta-1-glycoprotein 7)
- TSC22D1 (TSC22 domain family member 1)
- PRSS1 (serine protease 1)
- RNF145 (ring finger protein 145)
- CEACAM1 (CEA cell adhesion molecule 1)
- HIGD2A (HIG1 hypoxia inducible domain family member 2A)
- ID2 (inhibitor of DNA binding 2)
- KDELR2 (KDEL endoplasmic reticulum protein retention receptor 2)
- LSMEM1 (leucine rich single-pass membrane protein 1)
- PSG9 (pregnancy specific beta-1-glycoprotein 9)
- NFKBIB (NFKB inhibitor beta)
- JAG1 (jagged canonical Notch ligand 1)
- HIGD2B (HIG1 hypoxia inducible domain family member 2B)
- CPT1A (carnitine palmitoyltransferase 1A)
- HNRNPCL1 (heterogeneous nuclear ribonucleoprotein C like 1)
- PRSS3P2 (PRSS3 pseudogene 2)
- SLC16A1 (solute carrier family 16 member 1)
- PSG1 (pregnancy specific beta-1-glycoprotein 1)
- PDLIM1 (PDZ and LIM domain 1)
- GPS1 (G protein pathway suppressor 1)
- HNRNPCL2 (heterogeneous nuclear ribonucleoprotein C like 2)
- PSG6 (pregnancy specific beta-1-glycoprotein 6)
- TNFRSF11A (TNF receptor superfamily member 11a)
- PRKD3 (protein kinase D3)
- FGF19 (fibroblast growth factor 19)
- PSG4 (pregnancy specific beta-1-glycoprotein 4)
- CPSF6 (cleavage and polyadenylation specific factor 6)
- KDELR1 (KDEL endoplasmic reticulum protein retention receptor 1)
- JPT1 (Jupiter microtubule associated homolog 1)
- HNRNPC (heterogeneous nuclear ribonucleoprotein C)
- COTL1 (coactosin like F-actin binding protein 1)
- PSG3 (pregnancy specific beta-1-glycoprotein 3)
- PRSS2 (serine protease 2)
- GPI (glucose-6-phosphate isomerase)
- TRAF3IP2 (TRAF3 interacting protein 2)
- TFG (trafficking from ER to golgi regulator)
- MUC13 (mucin 13, cell surface associated)
- HNRNPCL4 (heterogeneous nuclear ribonucleoprotein C like 4)
- TMEM238 (transmembrane protein 238)
- LIF (LIF interleukin 6 family cytokine)
- LURAP1L (leucine rich adaptor protein 1 like)
- CEACAM7 (CEA cell adhesion molecule 7)
- HSBP1L1 (heat shock factor binding protein 1 like 1)
